GO term: cytoplasmic vesicle membrane
Species: Gallus gallus
Database: Gene Ontology annotations
Description: The lipid bilayer surrounding a cytoplasmic vesicle.
Identifier: GO:0030659
Parent terms: is a vesicle membrane; part of cytoplasmic vesicle
Child terms with annotated genes: outer acrosomal membrane (1); endosome membrane (346); transport vesicle membrane (129); Golgi-associated vesicle membrane (36); coated vesicle membrane (81); endocytic vesicle membrane (44); secretory granule membrane (46); pigment granule membrane (17); rod photoreceptor disc membrane (1); STING complex (1)
Aspect: cellular component
Further genes annotated only to more specific terms: 499
Evidence codes: EXP inferred from experiment; IBA biological aspect of ancestor; IEA electronic annotation; ISS sequence or structural similarity

Genes annotated directly (7):
- DISP3 (dispatched RND transporter family member 3): located in, EXP PMID:19179482; IEA
- FZD6 (frizzled class receptor 6): located in, IEA; ISS
- PACSIN2 (protein kinase C and casein kinase substrate in neurons 2): located in, IEA; ISS
- SPIRE1 (spire type actin nucleation factor 1): is active in, IBA | located in, IEA
- SPIRE1L (spire-type actin nucleation factor 1-like): is active in, IBA | located in, IEA
- SPIRE2 (spire-type actin nucleation factor 2): is active in, IBA | located in, IEA
- TUSC5 (tumor suppressor candidate 5): is active in, IBA

Genes annotated directly: located in, IEA (103):
CLTA, HMP19, HIP1, NMNAT2, KIFC2, VAMP4, LOC107050649, ZNRF2, RAB8B, RAB14, SPPL2A, VOPP1, CADPS, GPR18, PDE6D, ATP8A1, TBC1D24L, A0A8V1ABB1, ENTPD7, SLC12A2, SORT1, MARCHF1, RAB20, TNK2, RAP2B,
MARCHF8, SCNN1B, DYSF, RAB11FIP3, SLC32A1, NCSTN, JMY, MREG, GRIN2A, AP1S3, MYOF, AP3S1, AP3M1, ATP6AP1L, ABCA12, DTNBP1, IYD, ATP6AP1, RAB39B, KCNQ1, WHAMM, AP3S2, AQP2, MARCHF3, SH3BP5,
SNX17, CLTC, FMN2, APPL2, A0A8V0Z7X1, ARHGAP21, RAB39A, SYT4, CLIC2, C2CD5, RAP2A, ZPLD1, CADPS2, AP1S2, AP3M2, WLS, A0A8V0YC00, RAB10, GPER1, AQP5, SLC30A1, YKT6, SLC30A2, GABRA2, SGSM1,
SLC30A3, SNX18, LOC417192, SNX22, PACSIN1, CLTCL1, ABCA13, ZDHHC13, BACE1, CLTB, TYRP1, SNX33, LAMP5, SNX9, TBC1D24, ZDHHC17, ECE2, TOR1A, TMEM67, SNX19, SYT11, SMAGP, TRPM2, SH3KBP1, HTT,
SNX24, HIP1R, ABCA3

Genes annotated directly: located in, ISS; IEA (7):
NDE1 ANXA1 CLIP1 SLC39A13 RAB11A GABRB3 NSG1
